Organism: Caenorhabditis elegans
Source: Alliance of Genome Resources disease annotations
Evidence codes: IEA electronic annotation

Associated genes (12):
- K03B8.6 (uncharacterized protein): marker via orthology, IEA based on MMP9 (Hsa)
- prps-1 (ribose-phosphate diphosphokinase): implicated via orthology, IEA based on PRPS1 (Hsa)
- slc-17.2 (putative transporter slc-17.2): implicated via orthology, IEA based on SLC17A3 (Hsa)
- trpa-1 (Ion transport domain-containing protein;Transient receptor potential cation channel subfamily A member 1 homolog): implicated via orthology, IEA based on Trpa1 (Rno)
- wht-1 (ABC transporter ATP-binding protein/permease wht-1): implicated via orthology, IEA based on ABCG2 (Hsa)
- wht-2 (ABC transporter domain-containing protein): implicated via orthology, IEA based on ABCG2 (Hsa)
- wht-4 (ABC transporter domain-containing protein): implicated via orthology, IEA based on ABCG2 (Hsa)
- wht-5 (ABC transporter domain-containing protein): implicated via orthology, IEA based on ABCG2 (Hsa)
- wht-6 (ABC transporter domain-containing protein): implicated via orthology, IEA based on ABCG2 (Hsa)
- wht-8 (ABC transporter domain-containing protein): implicated via orthology, IEA based on ABCG2 (Hsa)
- zmp-5 (Peptidase metallopeptidase domain-containing protein): marker via orthology, IEA based on MMP2 (Hsa); IEA based on MMP3 (Hsa)
- zmp-6 (Peptidase metallopeptidase domain-containing protein): marker via orthology, IEA based on MMP3 (Hsa)

Further genes annotated to more specific terms (1):
hprt-1

Disease: gout
An arthritis that has material basis in uric acid crystal deposits located in joint.
Identifier: DOID:13189
Synonyms: articular gout; Gouts
Parent terms: is a purine-pyrimidine metabolic disorder; is a arthritis; is a Crystal Arthropathies
Child terms with annotated genes: HRPT-related hyperuricemia (1)
